GO term: phagolysosome assembly
Species: Danio rerio
Database: Gene Ontology annotations
Description: The process that results in the fusion of a phagosome, a vesicle formed by phagocytosis, with a lysosome.
Identifier: GO:0001845
Parent terms: is a lysosome organization; is a vesicle organization; is a organelle assembly; part of phagocytosis; part of phagosome maturation
Child terms with annotated genes: phagosome-lysosome fusion (3)
Aspect: biological process
Evidence codes: IMP mutant phenotype

Genes annotated directly (1):
- atp6v0a1a (ATPase H+ transporting V0 subunit a1a): acts upstream of or within, IMP PMID:18510934

Further genes annotated to more specific terms (3):
pikfyve, rab34b, tmem175
